Organism: Danio rerio
Source: FishEnrichr library GO Biological Process 2018
Set type: genes annotated to a Gene Ontology biological process

Genes (53):
barhl1a barhl1b bmpr1aa bmpr1ab bmpr1ba bmpr1bb brwd1 brwd3 cdx1b ctcf dnajb4 dnajb5 dpf2l erf erg fgf1a foxd7 foxo6a foxo6b heyl ikbkb ino80 LOC100332847 LOC571757 mbd2
mef2aa ncoa1 ncoa2 ncoa3 ncoa6 nfatc1 nfatc4 npas4a npas4b npas4l nrf1 onecut1 onecut2 onecutl pcgf5a pcgf5b rel sars1 satb1a si:ch73-144d13 si:dkey-210j14 si:dkeyp-68b7 tbl1xr1a tbl1xr1b tfap4
vdra vdrb zgc:77151

Gene set: myog
